Organism: Candida albicans SC5314
Source: Gene Ontology annotations
Aspect: biological process
Evidence codes: IBA biological aspect of ancestor; IGI genetic interaction

Genes annotated directly (2):
- SNF4 (AMP-activated serine/threonine-protein kinase regulatory subunit): involved in, IBA
- GCR3 (Gcr3p): acts upstream of or within, IGI with SGD:S000004732 PMID:10206191

Further genes annotated to more specific terms (2):
- GAL4 (galactose-responsive transcription factor)
- TYE7 (regulatory transcription factor TYE7)

GO term: regulation of glycolytic process
Any process that modulates the frequency, rate or extent of glycolysis.
Identifier: GO:0006110
Synonyms: regulation of glycolysis involved in cellular glucose homeostasis
Parent terms: is a regulation of purine nucleotide catabolic process; is a regulation of generation of precursor metabolites and energy; is a regulation of carbohydrate catabolic process; is a regulation of ATP metabolic process
Regulates: regulates glycolytic process
Child terms with annotated genes: positive regulation of glycolytic process (2)
